Organism: Homo sapiens
Source: Enrichr library Rare Diseases AutoRIF ARCHS4 Predictions
Set type: genes associated with a disease
Resource: https://amp.pharm.mssm.edu/geneshot/

Genes (200):
A1CF, A2M, ABCB11, ABCB4, ABCC2, ABCG5, ABCG8, ACAA1, ACOX2, ACSM2B, ACSM5, ADH1A, ADH1C, ADH4, ADH6, AFM, AGT, AGXT, AHSG, AKR1C4, ALB, ALDH4A1, AMBP, AMDHD1, ANG,
ANGPTL3, AOX1, APCS, APOA2, APOA5, APOC1, APOC2, APOC3, APOC4-APOC2, APOH, APOM, ARG1, ARHGEF10L, ASGR1, ASGR2, ASL, ATRN, BAAT, BHMT2, C1RL, C1S, C2, C2orf72, C3, C3P1,
C4A, C4B, C4BPA, C4B_2, C5, C6, C8A, C8B, C9, CERS2, CES1, CFB, CFH, CFHR2, CFHR3, CFHR4, CFHR5, CFI, CP, CPB2, CYP27A1, CYP2C8, CYP2C9, CYP2D6, CYP2E1,
CYP4A11, CYP4F2, CYP8B1, DPYS, EHHADH, ENTPD5, EPHX1, F11, F13B, F2, F5, F7, F9, FGA, FGB, FGG, FGL1, FMO5, FTCD, FURIN, G6PC1, GAA, GCKR, GJB1, GLUD1,
GLYCTK, GYS2, H6PD, HAO1, HAO2, HGD, HGFAC, HNF4A, HNMT, HP, HPD, HPN, HPR, HPX, HRG, HSD17B6, HYAL1, IL13RA1, INHBC, ITIH1, ITIH2, ITIH3, ITIH4, KHNYN, KNG1,
LAMP1, LRP5, MAT1A, MBL2, MGAT4B, MLXIPL, MOGS, MST1, MST1P2, MTND4P20, NR1H4, NR1I2, NUCB1, ORM1, ORM2, OTC, P4HB, PAH, PC, PCK1, PCK2, PCSK6, PCYT2, PGLYRP2, PLG,
PLGLB2, PON1, POR, PROC, PRODH2, PROS1, RBP4, RP4-608O15.3, RP5-966M1.6, RRBP1, RXRA, SAA4, SDF4, SDS, SEC16B, SELENOP, SEMA4G, SEPHS2, SERPINA1, SERPINA11, SERPINA3, SERPINA4, SERPINA5, SERPINA7, SERPINC1,
SERPIND1, SERPINF2, SLC22A1, SLC22A7, SLC25A47, SLC28A1, SLC2A2, SLC38A3, SLC39A14, SLCO1B1, SLCO2B1, SMLR1, SNTB1, TDO2, TF, TMBIM1, TMEM63B, TMPRSS6, TMT1A, UGT1A4, UGT2B10, UGT2B4, UGT2B7, UROC1, VTN

Gene set: Factor XIII deficiency
